positive regulation of vascular endothelial growth factor receptor signaling pathway
Sus scrofa, Gene Ontology annotations

Any process that activates or increases the frequency, rate or extent of vascular endothelial growth factor receptor signaling pathway activity.

Identifier: GO:0030949
Synonyms: positive regulation of vascular endothelial growth factor receptor signalling pathway; positive regulation of VEGF receptor signaling pathway; positive regulation of VEGF receptor signalling pathway; up regulation of vascular endothelial growth factor receptor signaling pathway; up-regulation of vascular endothelial growth factor receptor signaling pathway; upregulation of vascular endothelial growth factor receptor signaling pathway
Parent terms: is a positive regulation of signal transduction; is a regulation of vascular endothelial growth factor receptor signaling pathway
Regulates: positively regulates vascular endothelial growth factor receptor signaling pathway
Aspect: biological process
Evidence codes: IEA electronic annotation; ISS sequence or structural similarity

Genes annotated directly (4):
- GRB10 (growth factor receptor bound protein 10): involved in, ISS; IEA
- MT3 (metallothionein 3): involved in, ISS
- PRKD2 (protein kinase D2): involved in, IEA
- ROBO1 (roundabout guidance receptor 1): involved in, IEA
